pulmonary vein morphogenesis
Mus musculus, Gene Ontology annotations

The process in which the anatomical structure of the pulmonary venous blood vessels are generated and organized. Pulmonary veins are blood vessels that transport blood from the lungs to the heart.

Identifier: GO:0060577
Parent terms: is a venous blood vessel morphogenesis
Aspect: biological process
Evidence codes: IEA electronic annotation; IMP mutant phenotype; ISO sequence orthology

Genes annotated directly (2):
- Pitx2 (paired-like homeodomain transcription factor 2): acts upstream of or within, IMP PMID:11493526
- Tbx20 (T-box 20): involved in, IEA; ISO
